GO term: extrinsic apoptotic signaling pathway
Species: Macaca mulatta
Database: Gene Ontology annotations
Description: The series of molecular signals in which a signal is conveyed from the cell surface to trigger the apoptotic death of a cell. The pathway starts with either a ligand binding to a cell surface receptor, or a ligand being withdrawn from a cell surface receptor (e.g. in the case of signaling by dependence receptors), and ends when the execution phase of apoptosis is triggered.
Identifier: GO:0097191
Synonyms: extrinsic apoptotic pathway; extrinsic apoptotic signalling pathway
Parent terms: is a cell surface receptor signaling pathway; is a apoptotic signaling pathway
Child terms with annotated genes: extrinsic apoptotic signaling pathway via death domain receptors (18); death-inducing signaling complex assembly (1); extrinsic apoptotic signaling pathway in absence of ligand (15); fibroblast growth factor receptor apoptotic signaling pathway (1); B cell receptor apoptotic signaling pathway (1)
Aspect: biological process
Evidence codes: IBA biological aspect of ancestor; IEA electronic annotation; ISS sequence or structural similarity

Genes annotated directly (5):
- MLLT11 (MLLT11 transcription factor 7 cofactor): involved in, ISS
- TGFB1 (transforming growth factor beta 1): involved in, IEA; ISS
- TGFB2 (transforming growth factor beta 2): involved in, ISS; IEA
- TNFRSF1B (TNF receptor superfamily member 1B): involved in, IBA
- TNFSF12 (TNF superfamily member 12): involved in, IBA

Genes annotated directly: involved in, IBA; IEA (5):
- SIVA1 (SIVA1 apoptosis inducing factor)
- TRADD (TNFRSF1A associated via death domain)
- BAD (BCL2 associated agonist of cell death)
- G0S2 (G0/G1 switch 2)
- FADD (Fas associated via death domain)

Genes annotated directly: involved in, IEA (20):
ACVR1B BAG3 CASP8 FAS FASLG GSK3B HIPK1 IFI27 IFNG IL12A INHBA NGFR PDPK1 RIPK1 RNF41 SMAD3 SMAD4 STAMBPL1 TNF TNFRSF10A

Further genes annotated to more specific terms (27):
A0A1D5QE29, BAK1, BAX, BCL2, BCL2A1, BCL2L1, BCL2L10, BOK, CASP2, CASP8AP2, CFLAR, DAB2IP, DDX3X, DDX47, DEDD2, DELE1, ERBB3, FGFR3, GABARAP, ITGAV, LOC114675515, LOC713572, MCL1, MOAP1, NXPE3,
TNFRSF10B, TNFSF10
